Organism: Xenopus tropicalis
Source: Gene Ontology annotations
Aspect: cellular component
Evidence codes: IBA biological aspect of ancestor

Genes annotated directly (2):
- LOC100490937: is active in, IBA
- spmip8 (sperm microtubule inner protein 8): is active in, IBA

GO term: axonemal A tubule inner sheath
A structural network of microtubule inner proteins (MIPs) located inside the lumen of the A tubule of the axonemal microtubule doublet that helps stabilize the A tubule.
Identifier: GO:0160111
Parent terms: is a cellular anatomical structure; part of A axonemal microtubule; part of axonemal microtubule doublet inner sheath
